thermospermine synthase activity
Arabidopsis thaliana, Gene Ontology annotations

Catalysis of the reaction: S-adenosyl-L-methioninamine + spermidine = S-methyl-5'-thioadenosine + thermospermine + H+.

Identifier: GO:0010487
Parent terms: is a transferase activity, transferring alkyl or aryl (other than methyl) groups
Aspect: molecular function
Evidence codes: IBA biological aspect of ancestor; IDA direct assay; IEA electronic annotation

Genes annotated directly (1):
- ACL5 (S-adenosyl-L-methionine-dependent methyltransferases superfamily protein): enables, IDA PMID:17560575; IEA; IBA
